EGF Signalling Pathway
Mus musculus, SMPDB, Enrichment Map gene sets

Identifier: SMP0063810
Note: members projected from human orthologs

Genes (25):
- Egf (epidermal growth factor)
- Egfr (epidermal growth factor receptor)
- Elk1 (ETS transcription factor ELK1)
- Fos (Fos proto-oncogene, AP-1 transcription factor subunit)
- Grb2 (growth factor receptor bound protein 2)
- Hras (Hras proto-oncogene, GTPase)
- Jak1 (Janus kinase 1)
- Jun (Jun proto-oncogene, AP-1 transcription factor subunit)
- Map2k1 (mitogen-activated protein kinase kinase 1)
- Map2k4 (mitogen-activated protein kinase kinase 4)
- Map3k1 (mitogen-activated protein kinase kinase kinase 1)
- Mapk3 (mitogen-activated protein kinase 3)
- Mapk8 (mitogen-activated protein kinase 8)
- Plcg1 (phospholipase C, gamma 1)
- Prkca (protein kinase C, alpha)
- Prkcb (protein kinase C, beta)
- Raf1 (Raf1 proto-oncogene, serine/threonine kinase)
- Rasa1 (RAS p21 protein activator 1)
- Shc1 (src homology 2 domain-containing transforming protein C1)
- Sos1 (SOS Ras/Rac guanine nucleotide exchange factor 1)
- Srf (serum response factor)
- Stat1 (signal transducer and activator of transcription 1)
- Stat2 (signal transducer and activator of transcription 2)
- Stat3 (signal transducer and activator of transcription 3)
- Stat6 (signal transducer and activator of transcription 6)
